GTEx Brain 20-29 vs 70-79
Homo sapiens, Enrichr library GTEx Aging Signatures 2021

Set type: genes differentially expressed between older and younger samples
Resource: https://gtexportal.org/

Up-regulated or higher (250):
MT1E, SERPINA5, CLEC2B, ATOH8, GSX1, KIF19, GPR141, WDR38, DDX3Y, LCN9, NXF3, MPZL2, LOC112268411, MTCO1P12, ECSCR, CA5A, FAM225B, HBB, GPR84, FCN1, F2RL1, RN7SL475P, POU4F1, CXCL11, HOATZ,
TEKT1, LGALS12, P2RX1, NR2E1, FAM240A, GMPR, CXCL3, CXCL1, CLEC5A, TMT1B, PPIAL4H, SCARNA7, KCNG4, HLA-DQA1, GAPT, LOC105374438, CXCL10, RPL13AP2, C2CD4B, CDA, EDA2R, MGST1, TRPC5OS, IFITM1, C10orf105,
POU2AF3, TRDN, PLIN5, TUBAL3, MS4A4E, VCAM1, CXCL2, EIF1AY, TMSB4Y, PM20D1, IRX3, C22orf31, LOC101926892, CLDN23, PLA1A, ARMC3, LOC101927822, GBP1P1, LINC01819, LILRA5, SPATA18, ZFY, FOXJ1, KLRF1, C1orf87,
CHI3L1, LOC158434, PPP1R42, SELE, MT2A, S100A8, FABP1, CUBNP3, TMEM150B, FAM225A, PPM1K-DT, TLCD1, RN7SL180P, GZMH, P2RY2, UTY, LINC02028, SCGB1D2, ALAS2, SPAAR, PELATON, ACP5, PRSS21, SMN2, LINC01833,
FKBP5, CD163, TMPRSS3, NUTF2P6, HMOX1, IL33R, NLRP12, RNASE3, SLC6A12-AS1, RYR3-DT, PHYHD1, PLIN1, LNCTAM34A, MTCO1P22, SERPINA3, S100A12, SOCS3, MT1G, IL6, OLAH, LINC01684, RPS4Y1, TGFB2-AS1, GBP2, AHSP,
NR5A2, BTNL3, PDZK1IP1, HRCT1, S100A7, LOC101929494, VSIG4, FCGR1CP, AGTRAP, CYP21A2, LILRB3, LINC01354, AQP1, MT1M, CD44, ZNF603P, LINC01785, C1orf141, MT1H, PRKY, MS4A14, CLEC4E, DUSP9, RNASE2, FAM107A,
MS4A4A, NLRP4, SULT1C2, SHISA3, CATIP-AS1, MS4A7, PRF1, SENCR, SLC7A11-AS1, RUFY4, CXCL9, ANXA13, CFI, EMX2, PLAAT4, GPR82, CP, IFITM3, PTGER2, IFITM2, SOCS5P2, HTRA4, HOTAIRM1, AZGP1, LCN6,
SLC39A12, TMEM92, NUP62CL, MROH3P, CAPG, TBX5-AS1, SOCS3-DT, VENTX, CEACAM4, RPL10P9, UHRF1, ENO1-AS1, VSIR, SLC14A1, LINC02716, TXLNGY, LINC02869, CEBPD, OR7A5, GDF15, ALOX15B, LRG1, ADGRE1, NME8, RPL10P6,
NLGN4Y, GZMB, TMEM238L, HISLA, PLIN4, ACOT6, TTTY14, FCGBP, LINC01502, OMD, APOBEC3A, LINC01265, NTRAS, ITGB4, LCN10, CHI3L2, LILRB2, ESRG, CA1, NAV2-AS4, STON2, SLC52A3, TNFRSF10C, CTNNA1-AS1, HBA2,
CYP4F3, LRRIQ1, TAAR3P, GDPD2, H1-2, OTOS, TMEM26, NUPR1, PLAC8, MT1F, APLNR, CR1, LOC105374811, OSTM1-AS1, FAM181A, GFAP, HIF3A, CSF3, OXTR, USP9Y, UBTFL6, FPR3, KDM5D, MS4A6A, C4B

Down-regulated or lower (250):
CDH15, CDH12, STMN2, FSTL5, CHRNA6, SIAH3, PRL, RAB3B, GPR158, STARD4-AS1, GOLGA8O, CCL3L3, UNC13A, DIRAS2, CNR1, DCLK1, VGLL2, NBEA, CNTNAP5-DT, SMPX, SLC22A31, SLC4A10, NRIP3, TCAF1P1, PLSCR5,
CDK5R2, PENK, C3orf49, CBLN1, KLK8, MMP24, AARD, TSSK5P, GRM5, HTR1A, LOC102724908, RTL4, KAZALD1, CALN1, SLC6A5, RASGRP1, CHRM4, CPLX2, CHGB, LINC01012, CAP1P2, GPR149, PCDHA6, FAM66E, LIPI,
SVOP, CPLX4, MYT1L, PLCXD3, SOWAHB, BMP5, FOSB, NDST4, KCNJ12, SFTPA1, NRK, RGS8, GNG13, STXBP5L, PRSS2, PRKCB, EGR4, GPR61, NPTX1, GPR26, ADCY1, EPHA5, CIROZ, KCNS2, FADS6,
TPH2, PDE10A, SLC35F4, LINC02899, DGKZP1, CAMK4, GALNT5, PCDHGC5, C11orf87, KIAA1549L, FAT2, TRHDE, GABRG2, PVALB, SMIM17, SYNGR4, KLK1, TUNAR, GALNTL6, SFTPB, ST8SIA2, CYP26B1, NMU, NT5C1A, SLC32A1,
RELN, NRG1, HAPLN1, RAB3C, OLFM3, CNTN6, GLS2, HTR5A-AS1, PCDHAC1, GATD3, KCNA2, LOC401957, CDH7, LOC101928517, ADAMTS16-DT, PPM1E, MAL2, HNRNPCP3, CHRNB3, ASAH2, HSPA8P1, LINC02133, ZNF804B, NELL1, GPR78,
LHX1-DT, KRT222, GP2, CYCSP3, STX18P1, ANKRD34C-AS1, SLITRK6, AKAIN1, NXPH2, ZNF385B, NPTN-IT1, PLEKHD1, MINDY4B, SND1-IT1, TRPC5, HCRTR1, KRT16P6, DOK6, PPM1AP1, NMNAT2, MYL2, RXFP3, SNAP25, NREP, ATE1OSP,
CHRNA3, PCDHA8, ROBO2, C6orf141, STK26, MTHFD1P1, RNVU1-19, PCP4L1, FRAS1, ERFE, SSTR4, PCP4, LRRC38, ANK1, GABRA1, WSCD2, RAB15, PTPN3, PCDHGC4, OR1F1, SPHKAP, LOC285766, IL1RAPL2, LINC02268, PKD1P2,
GPR52, GABRA6, LINC01783, CRTAM, ARPP21, TAC1, COL24A1, SLC12A5, XIST, EIF2S3B, B4GALT6, COL19A1, GABRB2, PCDHAC2, COL25A1, PRR35, DDC, MIR133A1HG, PCDHA9, SLC13A4, RIMS1, ZP2, BCLAF1P2, GRM4, GRM1,
RGS7BP, LINC00996, CALB1, NPAS4, SH3BP5, KRTAP5-AS1, PKD1P5, NTF3, BMS1P10, GPLD1, GACAT2, NPHS1, SUCNR1, KCNH7, GJD2-DT, NYAP2, KCNA1, ZCCHC12, GAD2, LOXHD1, SCN2B, KCNC1, SPTB, PRSS1, SNX25P1,
OR14I1, SYT4, PCDHA13, HCN1, RPL7AP24, EIF4A2P4, ZNF860, PCDHA4, KCNH1, SLC1A6, ANKRD63, FRMPD4, TMEM151B, IGFBPL1, SYT2, CT55, CIMAP2, MYT1L-AS1, AIRN, PENK-AS1, RASGRF1, AMBN, KLHL34, SYT1, SLC18A2
